Gene set: Pyruvate dehydrogenase deficiency
Species: Homo sapiens
Database: Enrichr library Rare Diseases GeneRIF Gene Lists
Set type: genes associated with a disease
Resource: https://www.ncbi.nlm.nih.gov/gene/about-generif

Genes (63):
CCNA2, DLD, PRKAA1, PIK3CA, E2F1, SLC9A6, IDH1, RAPSN, CCNE1, DLAT, SRSF2, TPK1, PDHB, EXOSC3, EGLN3, PDP1, PPARA, FH, EIF2AK4, KCNA5, RORA, SGK3, PTPN6, DNM1L, SCN2A,
AKT1, G6PD, KRAS, KCNQ2, HIBCH, SCN8A, SCN1A, GLRX5, PDHA1, ECHS1, PTK2, NDUFV2, UGT1A1, LDHB, PDK1, HSPA5, AKT2, PDK4, LIPT2, PDHA2, BOLA3, PCDH19, PPARD, SLC39A8, TP53,
GRHPR, MT-ND3, ME2, ABHD5, HIF1A, LIPT1, LDHA, STXBP1, PKLR, LIAS, PKM, VDR, PDHX
